Disease: Fanconi syndrome
Species: Xenopus tropicalis
Database: Alliance of Genome Resources disease annotations
Description: A renal tubular transport disease of the proximal renal tubes characterized by glucosuria, phosphaturia, generalized aminoaciduria and HCO3 wasting.
Identifier: DOID:1062
Synonyms: adult Fanconi anemia; adult Fanconi syndrome; congenital Fanconi syndrome; De Toni-Debre-Fanconi Syndrome; deToni Fanconi syndrome; Fanconi-de-Toni syndrome
Parent terms: is a syndrome; is a renal tubular transport disease
Child terms with annotated genes: Fanconi renotubular syndrome 1 (1); Fanconi renotubular syndrome 3 (1); Fanconi renotubular syndrome 4 (1); Fanconi renotubular syndrome 5 (1)
Evidence codes: IEA electronic annotation

Associated genes (5):
- hnf4b (hepatocyte nuclear factor 4, beta): implicated via orthology, IEA based on Hnf4 (Dme)
- hnf4a (hepatocyte nuclear factor 4 alpha): implicated via orthology, IEA based on Hnf4 (Dme), Hnf4a (Mmu)
- ctns (cystinosin, lysosomal cystine transporter): implicated via orthology, IEA based on Ctns (Rno)
- whamm (WAS protein homolog associated with actin, golgi membranes and microtubules): implicated via orthology, IEA based on Whamm (Mmu)
- lrp2 (LDL receptor related protein 2): implicated via orthology, IEA based on Lrp2 (Mmu)

Further genes annotated to more specific terms (3):
- ehhadh (enoyl-CoA, hydratase/3-hydroxyacyl CoA dehydrogenase)
- gatm (glycine amidinotransferase (L-arginine:glycine amidinotransferase))
- ndufaf6 (NADH:ubiquinone oxidoreductase complex assembly factor 6)
